Gene list: cdc-48.1
Species: Caenorhabditis elegans
Database: WormEnrichr library PPI Hubs BioGRID 2018
Set type: interaction partners of the named gene

Genes (14):
ufd-1, ubxn-6, ima-1, mrt-2, cdt-1, ubxn-2, ubxn-3, cdc-48.2, atx-3, ubxn-4, cdc-48.1, ubxn-1, ufd-2, ubxn-5
